plasma membrane lactate transport
Aspergillus nidulans FGSC A4, Gene Ontology annotations

The directed movement of lactate across a plasma membrane.

Identifier: GO:0035879
Synonyms: lactate plasma membrane transport
Parent terms: is a lactate transmembrane transport
Aspect: biological process
Evidence codes: IBA biological aspect of ancestor

Genes annotated directly (1):
- ANIA_06703 (sugar transporter family protein): involved in, IBA
